Tooth Demineralization
Homo sapiens, Rat Genome Database disease ontology annotations

A tooth's loss of minerals, such as calcium in hydroxyapatite from the tooth matrix, caused by acidic exposure. An example of the occurrence of demineralization is in the formation of dental caries.

Identifier: DOID:9004003
Synonyms: Tooth Hypomineralization
Parent terms: is a tooth disease
Child terms with annotated genes: dental caries (6); Odontohypophosphatasia (1)
Evidence codes: IAGP association of genotype and phenotype

Genes annotated directly (1):
- FAM20C (FAM20C golgi associated secretory pathway kinase): IAGP PMID:23325605

Further genes annotated to more specific terms (7):
BCOR, ALB, HLA-DQB1, IL1B, ALPL, FPR2, CAMP
